positive regulation of macroautophagy
Xenopus tropicalis, Gene Ontology annotations

Any process, such as recognition of nutrient depletion, that activates or increases the rate of macroautophagy to bring cytosolic macromolecules to the vacuole/lysosome for degradation.

Identifier: GO:0016239
Synonyms: positive regulation of starvation-induced autophagy; up regulation of macroautophagy; up-regulation of macroautophagy; upregulation of macroautophagy
Parent terms: is a positive regulation of autophagy; is a regulation of macroautophagy
Regulates: positively regulates macroautophagy
Child terms with annotated genes: positive regulation of autophagosome assembly (4)
Aspect: biological process
Evidence codes: IBA biological aspect of ancestor; IEA electronic annotation

Genes annotated directly (2):
- ikbke (inhibitor of nuclear factor kappa B kinase subunit epsilon): acts upstream of or within, IEA
- tbk1 (TANK binding kinase 1): acts upstream of or within, IEA

Genes annotated directly: involved in, IBA (8):
sesn1, sesn2, sesn3, sting1, trim13, trim59, tsc2, wdr24

Further genes annotated to more specific terms (4):
rab3gap1, snx4, snx30, atg2a
